Organism: Homo sapiens
Source: Harmonizome dataset Rummagene Transcription Factor Associations 2026
Set type: transcription factor
Association: gene-transcription factor associations from automated text-mining of biomedical literature
Measurement: association by text-mining

Genes (18):
SETBP1, SETD2, SF1, SF3B1, SH2B3, SMARCD2, SMC1A, SMC3, SRCAP, SRSF2, STAG2, STAT3, TET2, TFR2, TP53, TUBB1, U2AF1, ZBTB33

Gene set: PMC11996883-jci-135-181659-s295.pdf-65-RUNX1_RUNX1
Study: PMC11996883
